# metaphase plate congression

Organism: Homo sapiens
Source: Harmonizome dataset GO Biological Process Annotations 2023
Set type: biological process
Association: gene-biological process associations from curated gene annotations
Measurement: association by literature curation

The alignment of chromosomes at the metaphase plate, a plane halfway between the poles of the spindle. (Gene Ontology, GO_0051310)

Genes (52):
- ANKRD53 (ankyrin repeat domain 53)
- BECN1 (beclin 1)
- BOD1 (biorientation of chromosomes in cell division 1)
- CCNB1 (cyclin B1)
- CDC23 (cell division cycle 23)
- CDCA5 (cell division cycle associated 5)
- CDCA8 (cell division cycle associated 8)
- CENPE (centromere protein E)
- CENPF (centromere protein F)
- CENPQ (centromere protein Q)
- CEP55 (centrosomal protein 55)
- CHMP1A (charged multivesicular body protein 1A)
- CHMP1B (charged multivesicular body protein 1B)
- CHMP2A (charged multivesicular body protein 2A)
- CHMP2B (charged multivesicular body protein 2B)
- CHMP3 (charged multivesicular body protein 3)
- CHMP4A (charged multivesicular body protein 4A)
- CHMP4C (charged multivesicular body protein 4C)
- CHMP5 (charged multivesicular body protein 5)
- CHMP6 (charged multivesicular body protein 6)
- CHMP7 (charged multivesicular body protein 7)
- CUL3 (cullin 3)
- DCTN2 (dynactin subunit 2)
- EML3 (EMAP like 3)
- EML4 (EMAP like 4)
- GEM (GTP binding protein overexpressed in skeletal muscle)
- INCENP (inner centromere protein)
- KIF14 (kinesin family member 14)
- KIF18A (kinesin family member 18A)
- KIF22 (kinesin family member 22)
- KIF2B (kinesin family member 2B)
- KIF2C (kinesin family member 2C)
- KIFC1 (kinesin family member C1)
- KPNB1 (karyopherin subunit beta 1)
- MAP1S (microtubule associated protein 1S)
- NDC80 (NDC80 kinetochore complex component)
- NUDC (nuclear distribution C, dynein complex regulator)
- NUP62 (nucleoporin 62)
- PDCD6IP (programmed cell death 6 interacting protein)
- PIBF1 (progesterone immunomodulatory binding factor 1)
- PINX1 (PIN2 (TERF1) interacting telomerase inhibitor 1)
- PSRC1 (proline and serine rich coiled-coil 1)
- RAB11A (RAB11A, member RAS oncogene family)
- RRS1 (regulator of ribosome synthesis 1)
- SACK1D (scaffolding CK1 anchoring protein D)
- SEH1L (SEH1 like nucleoporin)
- SPDL1 (spindle apparatus coiled-coil protein 1)
- SPICE1 (spindle and centriole associated protein 1)
- TRAPPC12 (trafficking protein particle complex subunit 12)
- VPS4A (vacuolar protein sorting 4 homolog A)
- VPS4B (vacuolar protein sorting 4 homolog B)
- ZW10 (zw10 kinetochore protein)

Link: http://amigo.geneontology.org/amigo/term/GO_0051310
